Gene set: Coronary Stenosis
Species: Homo sapiens
Database: Harmonizome dataset CTD Gene-Disease Associations
Link: http://ctdbase.org/detail.go?type=disease&acc=MESH:D023921
Set type: disease
Association: gene-disease associations by manual literature curation
Measurement: association by literature curation

Genes (12):
- MYH7 (myosin heavy chain 7)
- PRKCE (protein kinase C epsilon)
- NPPA (natriuretic peptide A)
- HRH2 (histamine receptor H2)
- AGT (angiotensinogen)
- NOS3 (nitric oxide synthase 3)
- CASP3 (caspase 3)
- TNF (tumor necrosis factor)
- CAT (catalase)
- EDN1 (endothelin 1)
- REN (renin)
- IL6 (interleukin 6)
